Organism: Homo sapiens
Source: Enrichr library GO Biological Process 2026
Set type: genes annotated to a Gene Ontology biological process
Resource: http://www.geneontology.org/

Genes (10):
APLN, CSN2, CSN3, ERBB4, FOXB1, GPAT4, OXTR, PRLR, VEGFA, ZBTB7B

Gene list: Lactation (GO:0007595)
